Disease: Eccrine spiradenoma
Species: Homo sapiens
Database: DisGeNET, all sources
UMLS: C0334347
Class: Neoplastic Process

Score below 0.1, mostly text-mined (20):
CYLD, SOX10, MYB, KIT, KRT14, LYZ, RPE65, S100A1, S100B, TGFB2, TP53, UVRAG, TP63, HOXB13, CKAP4, GREM1, DKK2, ANO1, LGR6, ALPK1
